Organism: Caenorhabditis elegans
Source: WormBase phenotype annotations

Genes whose perturbation gives this phenotype (9):
- cat-4 (GTP cyclohydrolase 1): (allele) WB:WBVar00143773
- basl-1 (Aromatic-L-amino-acid decarboxylase): (allele) WB:WBVar00000007
- cat-2 (Biopterin-dependent aromatic amino acid hydroxylase family profile domain-containing protein;Tyrosine 3-monooxygenase): (allele) WBPaper00036154; (allele) WBPaper00041219
- dat-1: (allele) WBPaper00041219
- scc-2 (Nipped-B-like protein scc-2): (allele) WBPaper00036154; (allele) WBPaper00041219
- swip-10 (Metallo-beta-lactamase domain-containing protein 1): (allele) WBPaper00041219
- cat-1 (Major facilitator superfamily (MFS) profile domain-containing protein): (allele) WBPaper00000365
- bas-1 (Aromatic-L-amino-acid decarboxylase): (allele) WBPaper00004195; (allele) WB:WBVar00000007; (allele) WB:WBVar00095141
- cat-3: (allele) WB:WBVar00143924

Phenotype: dopamine deficient
Animals do not contain or are unable to maintain a the level of dopamine capable of initiating or maintaining dopamine-dependent cell activity compared to control animals.
Identifier: WBPhenotype:0000234
Parent terms: is a dopamine metabolism variant
